Organism: Mus musculus
Source: MSigDB 2026.2.Mm, GO molecular function

Members (126):
Abce1, Abcf1, Ang, Ang2, Ang4, Ang5, Ang6, Bag6, C1qbp, Ccdc47, Cpeb1, Cpeb2, Cpeb3, Cpeb4, Cpsf6, Dap, Dapl1, Ddx3x, Denr, Dhx29, Dhx33, Dhx9, Dnajc1, Dnajc2, Eef2,
Efl1, Eif1, Eif1a, Eif1b, Eif2a, Eif2s1, Eif3c, Eif3k, Eif5a, Eif5a2, Eif6, Eral1, Eri1, Fmr1, G3bp1, Gemin5, Gtpbp10, Gtpbp6, Guf1, Habp4, Hspa5, Ifrd2, Ighmbp2, Impact, Larp1,
Letm1, Letm2, Letmd1, Ltn1, Malsu1, Map3k20, Mcts1, Mettl17, Mpv17l2, Mrm2, Mrrf, Mterf4, Mtg2, Mtif2, Mtif3, Mtor, Mtres1, Mtrfr, Naa10, Naa15, Naa16, Ncln, Ndufab1, Nemf, Nmd3,
Nme1, Nomo1, Npm1, Nsun4, Ola1, Oxa1l, Pelo, Pim1, Ptcd3, Pttg1, Pym1, Rack1, Rbfa, Rbm3, Rictor, Rpn2, Rps21, Rpsa, Sbds, Sec61a1, Sec61a2, Sec61b, Sec61g, Serbp1, Shfl,
Slfn1, Slfn14, Slfn2, Slfn3, Slfn4, Smim26, Spcs1, Srp19, Srp68, Srp72, Stau2, Taco1, Tmco1, Tmem147, Tmem223, Ttc5, Uchl1, Ung, Unk, Uqcc5, Usp16, Ythdf1, Ythdf3, Zc3h12a, Zfp574,
Zfp598

Set: GOMF_RIBOSOME_BINDING
ribosome binding
Exact source: GO:0043022
